Organism: Homo sapiens
Source: GenCC gene-disease validity submissions

Genes (1):
- ZC4H2 (zinc finger C4H2-type containing): definitive (x-linked, Ambry Genetics); strong (x-linked, Labcorp Genetics (formerly Invitae)) PMID:23623388 PMID:26056227; supportive (x-linked, Orphanet) PMID:23623388; strong (x-linked, PanelApp Australia) PMID:23623388 PMID:31206972

Disease: Wieacker-Wolff syndrome
Identifier: MONDO:0010758
